Relations of Saccharomyces cerevisiae TRM1 in curated interaction databases, through Pathway Commons

TRM1 interacts with ADA2 (IntAct) [PMID 21734642]; GBP2 (IntAct) [PMID 11283351]; NAB2 (BioGRID) [PMID 19840948]; ORC1 (BioGRID) [PMID 20595233]; SSA1 (IntAct) [PMID 19536198]; TAF9 (IntAct) [PMID 21734642]; TOM1 (BioGRID) [PMID 27552055]; TPK1 (BioGRID) [PMID 16319894].